Organism: Homo sapiens
Source: miEAA, miRBase Seed family mature

microRNAs (1):
hsa-miR-6840-3p

microRNA set: CCCAGGA
